Organism: Mus musculus
Source: Mouse Genome Informatics, Mammalian Phenotype annotations of single-gene genotypes

Genes whose perturbation gives this phenotype (2):
- Thbs1 (thrombospondin 1): Thbs1<tm1Hyn>/Thbs1<tm1Hyn> PMID:19700744
- Nfkbiz (nuclear factor of kappa light polypeptide gene enhancer in B cells inhibitor, zeta): Nfkbiz<tm1Aki>/Nfkbiz<tm1Aki> PMID:15671285; Nfkbiz<tm1Aki>/Nfkbiz<tm1Aki> PMID:18441309

Phenotype: decreased conjunctiva goblet cell number
fewer than normal numbers of the mucin-secreting cells found on the conjunctival epithelium; goblet cell loss has been reported in several inflammatory diseases of the ocular surface, including Stevens-Johnson syndrome, ocular mucous membrane pemphigoid, alkali burn, neutrophilic keratitis, graft-versus-host-disease, and Sjogrens's syndrome
Identifier: MP:0013464
Synonyms: conjunctiva goblet cell depletion; conjunctiva goblet cell loss; reduced conjunctival goblet cell count; reduced conjunctival goblet cell number
Parent terms: is a abnormal conjunctiva goblet cell number
